Organism: Homo sapiens
Source: Harmonizome dataset GeneRIF Biological Term Annotations
Set type: biological term
Association: gene-biological term associations from literature-supported statements describing functions of genes
Measurement: association by literature curation

Genes (2):
MIR371A, PRP4K

Gene set: prpf4b
pre-mRNA processing factor 4B. Pre-mRNA splicing occurs in two sequential transesterification steps, and the protein encoded by this gene is thought to be involved in pre-mRNA splicing and in signal transduction. This protein belongs to a kinase family that includes serine/arginine-rich protein-specific kinases and cyclin-dependent kinases (CDKs). This protein is regarded as a CDK-like kinase (Clk) with homology to mitogen-activated protein kinases (MAPKs). [provided by RefSeq, Jul 2008] (NCBI Entrez Gene Database, 8899)
